Gene set: hypoplasia of the brainstem
Species: Homo sapiens
Database: Harmonizome dataset HPO Gene-Disease Associations
Description: Underdevelopment of the brainstem. (Human Phenotype Ontology, HP_0002365)
Link: http://compbio.charite.de/hpoweb/showterm?id=HP:0002365
Set type: phenotype
Association: gene-phenotype associations by mapping disease genes to disease phenotypes
Measurement: association by data aggregation

Genes (32):
- ADGRG1 (adhesion G protein-coupled receptor G1)
- ASXL1 (ASXL transcriptional regulator 1)
- B3GNT1
- CHMP1A (charged multivesicular body protein 1A)
- CRPPA (CDP-L-ribitol pyrophosphorylase A)
- CSPP1 (centrosome and spindle pole associated protein 1)
- DYNC1H1 (dynein cytoplasmic 1 heavy chain 1)
- FH (fumarate hydratase)
- FKRP (fukutin related protein)
- FKTN (fukutin)
- FLVCR2 (FLVCR choline and putative heme transporter 2)
- INPP5E (inositol polyphosphate-5-phosphatase E)
- KIFBP (kinesin family binding protein)
- LAMB1 (laminin subunit beta 1)
- LARGE1 (LARGE xylosyl- and glucuronyltransferase 1)
- MYH3 (myosin heavy chain 3)
- NDE1 (nudE neurodevelopment protein 1)
- PAFAH1B1 (platelet activating factor acetylhydrolase 1b regulatory subunit 1)
- PIEZO2 (piezo type mechanosensitive ion channel component 2)
- POMGNT1 (protein O-linked mannose N-acetylglucosaminyltransferase 1 (beta 1,2-))
- POMK (protein O-mannose kinase)
- POMT1 (protein O-mannosyltransferase 1)
- POMT2 (protein O-mannosyltransferase 2)
- TMEM216 (transmembrane protein 216)
- TSEN2 (tRNA splicing endonuclease subunit 2)
- TSEN54 (tRNA splicing endonuclease subunit 54)
- TUBA1A (tubulin alpha 1a)
- TUBA8 (tubulin alpha 8)
- TUBB (tubulin beta class I)
- TUBB2A (tubulin beta 2A class IIa)
- TUBB3 (tubulin beta 3 class III)
- VLDLR (very low density lipoprotein receptor)
